Organism: Homo sapiens
Source: Harmonizome dataset TargetScan Predicted Nonconserved microRNA Targets
Set type: microRNA
Association: target gene-microRNA associations predicted using nonconserved miRNA seed sequences
Measurement: association by computational motif search

Genes (211):
VCF2, DEFB125, PDLIM1, C6orf136, CYP4X1, HGC6.3, GMNC, NOL7, CAPZA2, APOOL, TLX1NB, NDFIP1, PRKG2, AKTIP, ATAD5, SEC22A, DCLRE1B, PRR23A, SNX31, SDC2, TADA1, G6PC2, CRIPT, MRPL44, KAT8,
TAF1B, ZNF432, IL25, ECT2, CISD2, SYDE2, ANKRD65, RRM2, RREB1, MDC1, RBM41, CD55, CARMIL1, TRAPPC3L, IL12B, SMARCE1, BLOC1S4, DSN1, MCM9, ACVR1C, SNAI2, ZNF334, H2BC21, PCDHB4, SUMO1,
FAM149B1, BAG5, TEX55, CFAP61, PPDPFL, N4BP2, MRS2, KIF11, GTPBP10, GPAT3, FOXRED2, FKBP1A, TBC1D10A, ITGB2, PHACTR4, AGK, EOGT, RNASE7, NNT, MTFR1, CEMIP, LRAT, KHNYN, ZFYVE28, SEC14L2,
SPCS1, C1D, MEST, ZNF655, GLT8D2, RPRD1A, WBP4, KIF21A, ZNF800, RBMXL1, TFB1M, AUTS2, TRIM2, TRMT1L, IFI44L, PRKX, ZNF283, ZNF236, FAM184A, PDE1C, COG2, POM121L12, VCAM1, NDFIP2, TUBGCP5,
ASB11, ABCA13, TM7SF3, ZBTB49, PKN2, RNF141, ZNF674, TIFA, MAPKAPK5, GPR52, ING3, ZDHHC21, MEIOC, UTY, ASPM, CDKN2AIP, HOXA13, CENPC, ATXN1, USP12, RAB40B, HMGB1, CAMLG, CEP120, FAIM,
SNIP1, ANO6, ZKSCAN1, VPS13B, TSPAN2, TXLNB, MS4A4A, VCPKMT, C8orf34, ZDHHC15, OVOL1, FAM177A1, INTS8, PRPS2, SOD1, ERICH1, FBXO47, BTNL9, CD8A, ADGRF3, PMAIP1, NCALD, PHF20L1, SLBP, TAX1BP1,
EIF1AX, APLF, TCAIM, NTM, LRRCC1, EPOR, SEC22C, COXFA4, SERPINB8, IFNGR2, ZNF436, PLCXD2, NUP153, RABL3, EXOSC8, KIF13A, DENND4A, UBQLN1, RPGR, TES, DUSP6, CDK1, NAALADL2, LRCH2, SUCLG2,
MRPL35, MPZL2, GCNT4, SMC5, CYP3A7, BEND2, MTHFD2, TEDDM1, ZNF200, PIK3C2A, STOM, IGF1, CD28, ERAP1, YAF2, ALG13, TLR4, NOS3, DAPP1, RPUSD4, RTN4IP1, VSX1, CHML, LSM7, CD200R1,
ATP7A, CARF, NBR1, ABTB2, BPIFB2, YEATS4, LYPD6, PECR, VRTN, KMT5B, PDE7A

Gene set: hsa-miR-1284
microRNA 1284. microRNAs (miRNAs) are short (20-24 nt) non-coding RNAs that are involved in post-transcriptional regulation of gene expression in multicellular organisms by affecting both the stability and translation of mRNAs. miRNAs are transcribed by RNA polymerase II as part of capped and polyadenylated primary transcripts (pri-miRNAs) that can be either protein-coding or non-coding. The primary transcript is cleaved by the Drosha ribonuclease III enzyme to produce an approximately 70-nt stem-loop precursor miRNA (pre-miRNA), which is further cleaved by the cytoplasmic Dicer ribonuclease to generate the mature miRNA and antisense miRNA star (miRNA*) products. The mature miRNA is incorporated into a RNA-induced silencing complex (RISC), which recognizes target mRNAs through imperfect base pairing with the miRNA and most commonly results in translational inhibition or destabilization of the target mRNA. The RefSeq represents the predicted microRNA stem-loop. [provided by RefSeq, Sep 2009] (NCBI Entrez Gene Database, 100302112)
Link: http://www.targetscan.org/cgi-bin/targetscan/vert_70/targetscan.cgi?mirg=hsa-miR-1284
